RHOXF2 (Rhox homeobox family member 2)
Homo sapiens, ChEA3 tissue library, brain

Content: genes co-expressed with the factor in samples of this tissue

Co-expressed genes (300):
RP11-52B19.1 OR1L6 FYB1 RP11-357G3.2 NUTF2P4 AC021876.4 KLHL34 RPL9P32 CTC-412M14.5 CX3CR1 RPS3AP30 MRPS21P7 RPL9P30 GPRASP3P1 AC016629.7 TCP10L3 SMAD2 RP11-456P18.2 NUDT10 RPS3AP33 RP11-30B1.1 YY2 RPL12P48 CRYGFP MIA2
RP11-146N23.1 SLCO5A1 OR7E126P CTDSPL2 BMAL2 ZNF507 LMOD3 IQGAP3 DMRTA2 HNRNPDL SUCLG2P2 GALNTL5 RP11-484L7.1 SHOX OPRPN RP11-154D6.2 BIN2P2 AL022397.1 GLYATL2 CTC-250P20.2 SEH1L GARIN2 FCN1 IYD BTBD10
RP11-662B19.1 FCRL2 DNAH5 MARVELD2 MIXL1 MRM3 PPP6C ANKRD20A11P PPTC7 SPATA4 RP11-266L9.1 CD2AP RP1-164F3.8 RP11-157L10.1 CH17-39B16.5 SLAIN2 SCGB2A2 RPL31P61 RP11-628J14.1 ATP6AP1L RP11-3B12.4 CTC-563A5.4 CTB-1144G6.5 BTBD7P1 RASGEF1B
RP11-281B1.2 SRRM1 RP11-1012A1.4 RHOBTB1 GPR22 CTTNBP2 RPS11P6 IQGAP2 PCDHGA10 ZNF543 ZNF154 DBIP1 RP1-232L24.1 DBF4P1 BLTP3B PARGP1 SAMD8 UGT2A1 SKA2 KRT2 POU2AF1 MYBL1 CTD-2062F14.2 NUTM2HP GAN
OVOS2P GCFC2 SCIN XRCC2 LDHC ACSS3 CXADR OSER1 HMGN1P4 TAF1A TEX35 RPL5P8 FEZF2 CTD-2007H13.1 RBM45 KCNJ14 ZNF789 DBF4 STPG3 LIN52 CH17-53B9.2 KCNH8 RP11-1264N5.1 BNIPL SLC2A4
DSPP RP11-781E19.1 LRTM1 TBC1D24 RP11-177B4.1 LPIN3 UTP3 EEF1A1P4 SEC63 ZNF766 GBP1P1 CLEC2B MARCKSL1P2 KCNE4 RP11-567B20.1 AC004062.2 YPEL5P1 RPL12P46 SDCBPP2 NUP50 BTN2A1 TAC4 KRTAP5-11 HLA-V RPL39P28
CCDC186 MRPS21P8 RP11-101P17.14 MTCO3P1 ZNF117 BTG3P1 RP5-905H7.4 AC010468.3 RP1-127L4.10 RP11-359P18.2 KRTAP9-7 RP11-244C20.2 CTD-2267G17.2 RP11-325M4.2 RP11-373D7.1 GS1-466O4.5 IGHD3OR15-3A IGHD3OR15-3B RP1-43O17.2 OR7G15P RP11-485B17.5 RP11-626K17.2 CTD-2526L21.2 RP11-468N14.4 LL22NC03-102D1.16
USP9YP32 USP9YP7 USP9YP12 CYP2C58P PIGQP1 RP11-539D10.1 RP11-157B13.1 RP11-157B13.14 RSRC2 CRIPTOP1 RP11-586K12.5 PRAMEF30P RAB9AP4 LA16C-60G3.5 AC006070.12 AC127391.3 RP11-536C10.2 TSPY12P RP11-598G2.1 KRTAP9-10P RP11-864G5.8 MTND3P24 USP9YP33 HSFY7P HSFY8P
ZNF736P2Y RP1-249C1.1 RP11-31A23.1 RP11-341G2.3 RP5-1021I20.7 AC007967.2 RP11-536P16.8 IGHVII-65-1 REXO1L4P IGHVIII-5-2 CTD-2054H24.1 RP11-432M8.4 RP11-715F10.6 SPRR2C ZYXP1 IGHVIII-76-1 MTND2P3 RP11-483E23.5 RP11-564H18.1 IGHVIII-67-3 RP11-428F18.2 KRTAP9-11P IGHVII-53-1 TSPY22P RP11-736K12.1
CTD-3216D2.4 UBE2V1P7 RP11-163I18.2 IGKV7-3 REXO1L9P RP11-321E2.12 IGHJ1P IGLV3-30 RP11-586K12.7 AC005042.1 AC006499.9 AC008622.1 AC010518.2 AC011380.1 AC012363.1 AC016734.1 AC022210.1 AC026449.1 AC055866.1 AC063956.1 AC063956.2 AC069499.1 AC073130.2 AC098784.1 AC104581.1
AC105009.1 AL135842.1 AL138751.1 AL158839.1 AL162426.1 AL356135.1 AP001888.1 CH17-184J24.5 CR759815.1 CR847794.1 CT476828.15 CT476828.7 CT476828.8 GU182339.12 GU182339.6 GU182343.5 GU182347.12 GU182352.6 GU182354.3 GU182354.5 GU182358.3 IGHD1-1 IGHD1-14 IGHD1-20 IGHD1-26
IGHD1-7 IGHD1OR15-1A IGHD1OR15-1B IGHD2-15 IGHD2-2 IGHD2-21 IGHD2-8 IGHD3-16 IGHD3-22 IGHD3-3 IGHD3-9 IGHD4-11 IGHD4-17 IGHD4-23 IGHD4-4 IGHD4OR15-4A IGHD4OR15-4B IGHD5-12 IGHD5-18 IGHD5-24 IGHD5-5 IGHD5OR15-5A IGHD5OR15-5B IGHD6-13 IGHD6-19
